Organism: Mus musculus
Source: Gene Ontology annotations
Aspect: biological process
Evidence codes: IBA biological aspect of ancestor; IMP mutant phenotype

Genes annotated directly (1):
- Cend1 (cell cycle exit and neuronal differentiation 1): acts upstream of or within, IMP PMID:20153830 | involved in, IBA

GO term: cerebellar granular layer maturation
A developmental process, independent of morphogenetic (shape) change, that is required for the cerebellar granular layer to attain its fully functional state. The granular layer is the innermost layer of the cerebellar cortex. This layer contains densely packed small neurons, mostly granule cells. Some Golgi cells are found at the outer border. Granule neurons send parallel fibers to the upper molecular layer, where they synapse with Purkinje cell dendrites. Mossy fibers from the pontine nuclei in the white matter synapse with granule cell axons, Golgi cell axons and unipolar brush interneuron axons at cerebellar glomeruli in the granule cell layer.
Identifier: GO:0021686
Parent terms: is a anatomical structure maturation; part of cerebellar granular layer development; part of cerebellar cortex maturation
